Vascular endothelial growth factor receptor 1 (FLT-1)
Therapeutic Target Database, successful target

Gene: FLT1
Synonyms: Vascular permeability factor receptor; VEGFR1; VEGFR-1; VEGF-1 receptor; Tyrosine-protein kinase receptor FLT; Tyrosine-protein kinase FRT; Fms-like tyrosine kinase 1; FRT; FLT
Class: Kinase
EC number: EC 2.7.10.1
Function: May play an essential role as a negative regulator of embryonic angiogenesis by inhibiting excessive proliferation of endothelial cells. Can promote endothelial cell proliferation, survival and angiogenesis in adulthood. Its function in promoting cell proliferation seems to be cell-type specific. Promotes PGF-mediated proliferation of endothelial cells, proliferation of some types of cancer cells, but does not promote proliferation of normal fibroblasts (in vitro). Has very high affinity for VEGFA and relatively low protein kinase activity; may function as a negative regulator of VEGFA signaling by limiting the amount of free VEGFA and preventing its binding to KDR. Likewise, isoforms lacking a transmembrane domain, such as isoform 2, isoform 3 and isoform 4, may function as decoy receptors for VEGFA. Modulates KDR signaling by forming heterodimers with KDR. Ligand binding leads to the activation of several signaling cascades. Activation of PLCG leads to the production of the cellular signaling molecules diacylglycerol and inositol 1,4,5-trisphosphate and the activation of protein kinase C. Mediates phosphorylation of PIK3R1, the regulatory subunit of phosphatidylinositol 3-kinase, leading to activation of phosphatidylinositol kinase and the downstream signaling pathway. Mediates activation of MAPK1/ERK2, MAPK3/ERK1 and the MAP kinase signaling pathway, as well as of the AKT1 signaling pathway. Phosphorylates SRC and YES1, and may also phosphorylate CBL. Isoform 1 phosphorylates PLCG. Promotes phosphorylation of AKT1 at 'Ser-473'. Promotes phosphorylation of PTK2/FAK1. Isoform 7 has a truncated kinase domain; it increases phosphorylation of SRC at 'Tyr-418' by unknown means and promotes tumor cell invasion. Tyrosine-protein kinase that acts as a cell-surface receptor for VEGFA, VEGFB and PGF, and plays an essential role in the development of embryonic vasculature, the regulation of angiogenesis, cell survival, cell migration, macrophage function, chemotaxis, and cancer cell invasion.

Drugs by highest clinical status
Approved: Tivozanib (inhibitor)
Phase 3: Sulfatinib (inhibitor); E-3810 (inhibitor)
Phase 2: OCV-101 (modulator); LY3012212 (modulator); X-82 (modulator); Famitinib (inhibitor)
Phase 1/2: OTSGC-A24
Phase 1: EW-A-401 (modulator); CEP-11981 (modulator)
Discontinued in Phase 2: Telbermin (activator); Angiozyme (modulator)
Investigative: SU-11652 (inhibitor); AAL-993 (inhibitor)
